membranebinding
Homo sapiens, Harmonizome dataset GeneRIF Biological Term Annotations

Set type: biological term
Association: gene-biological term associations from literature-supported statements describing functions of genes
Measurement: association by literature curation

Genes (12):
FERMT2, GRK6, REEP1, PRKCB, PRKCD, ALOX15, F10, PTEN, BECN1, HIF1A, ALOX15B, F8
